Organism: Homo sapiens
Source: ChEA3 tissue library, circulatory
Content: genes co-expressed with the factor in samples of this tissue

Co-expressed genes (300):
ZNF431, ZNF8, ZNF445, ZNF562, SCAND2P, AGO3, LRCH3, POLR2J3, ZNF440, RP11-307A17.2, FAM221A, PDE6A, C4BPB, ZNF814, ZNF774, CYB5R5, C4orf36, USP49, CTD-2311M21.2, ARIH1, ZNF891, ZNF529, GLB1L3, ADCY2, RBM12B,
SLC35A3, C15orf40, CCDC30, ASPA, SFXN2, ZNF791, ZNF347, SLC27A5, CTD-2554C21.2, PFN1P2, AP4S1, ZNF506, POU2F1, DMAC2L, FAM227A, ZNF383, SLC35E3, CCDC125, ZNF708, CDKL5, UBN2, ZNF546, AAK1, STARD9, HAPSTR1,
PLEKHA1, ZNF714, SPDYE16, LRIG2, ACSBG1, TMEM236, TRMT9B, GADL1, AL023806.1, TAS2R30, KIR3DX1, PCDHA4, OPHN1, NHLRC2, ABI2, DGKH, MMS22L, RPP14, RP11-455G16.1, SLC25A16, LRRTM2, CATSPER2, RP11-453N18.1, BMS1P1, RPS6KA5,
OLA1P3, ATXN3, INO80D, KANSL1L, KLRD1, ZNF566, GARNL3, NR2C2, TCEANC2, ZNF154, CTCFL, MTO1, WFDC1, IYD, EPM2AIP1, L2HGDH, GTF2IP7, CSMD3, USF3, SAG, INTS6, ZBTB20, FTO, ANXA13, RGMA,
FGF13, RP11-9J18.1, GALR1, ZNF37A, SPATA6L, GPR155, RAB21, ASB3, MDM4, LCLAT1, LYRM7, SLC14A2, ZNF611, ZNF382, HLA-DQA1, UNC80, FBXL20, SMAD2, MCF2L2, OPRM1, RP11-226E21.4, STK33, IGFL4, LHFPL5, ZNF667,
SYT15, SERPINA10, ZNF793, ARID2, RP5-1063M23.3, RP11-308D16.2, MTRFR, EYS, SLC71A3P, QKI, PIAS2, PTBP2, ZNF493, ZC3H11D, KRABD5, ANKRD20A19P, ZNF670-ZNF695, AC008072.1, DPY19L2P2, AKR1B15, SHPRH, STRN, SPDYE5, XRCC2, DLEU1,
HMBOX1, SUZ12P1, C12orf76, C5AR2, PDE12, SCAI, POU5F2, HACE1, RP11-484L7.2, DCAF16, KCNV1, RP11-646I6.3, TAS2R64P, NAPG, CFL1P1, FAM47E, ZNF37BP, ZNF621, DYNAP, HELB, TNRC6B, DBT, MED28, NFAT5, ZNF789,
UBE3D, MUC20, LPP, SMG1, ZNF264, TIGD1, ADH4, EPPIN, APOL4, ZNF680, ZNF91, FAM241A, EFCAB13, KIAA0825, POC1B, BAZ2B, ZDHHC15, PHYKPL, EFCAB5, RP11-33B1.1, ZNF224, OPRD1, NIBAN3, RP11-386I23.1, SACK1F,
PHIP, ARID1B, YIPF4, MRPL42, PGAP1, METTL21A, AC073333.1, CREB5, ACOT11, ZFP14, TMC2, ZNF527, RREB1, ZNF780A, ZNF765, PHC3, ZBTB25, TRAPPC3L, ATXN7, ZNF665, NXNL2, XKR4, ZNF780B, GABPB2, GK5,
B4GALNT2, ATP10B, NPIPB4, TTC7B, N4BP2L2, RASEF, AP3B2, GPATCH2L, MGAT4C, SOX6, ZNF660, CA5B, TMEM116, RAD51D, GJC1, SEMA6A, AC024560.3, MPV17L, UGT1A1, CHRM5, MBD5, PLXDC1, BBIP1, TOGARAM2, PCNX4,
ANKLE1, ARHGAP5, RPL32P3, MYSM1, RC3H1, DELEC1, LINC02898, EXOSC6, ARMC8, ERVW-1, ABHD12B, PARP15, KLF8, WTIP, PRDM7, ZNF788P, C2orf81, RP11-504P24.3, SMAD4, HOOK3, ACSM2A, CD180, ODF2L, CFAP92, MAGI2,
RP11-74M13.4, RP11-124L9.2, HYCC2, C2CD3, CYP4F8, CYB5R4, LCOR, CFLAR, CCDC83, LINC02210, TRIM33, NANOG, KLHL33, ATAD2B, CLOCK, NUFIP2, BLOC1S6, PDZD8, PUS7L, LCN15, ZBTB44, MOB1B, TTC34, PDS5B, TBL1XR1

Transcription factor: ZNF587 (zinc finger protein 587)
